Gene set: Ganglioside GT1c (d18:0/26:1(17Z))
Species: Homo sapiens
Database: Harmonizome dataset HMDB Metabolites of Enzymes
Link: http://www.hmdb.ca/metabolites/HMDB12006
Set type: metabolite
Association: protein-metabolite associations by manual literature curation
Measurement: association by literature curation

Genes (39):
GBGT1, PIGM, PIGO, GPAA1, PIGA, CD1A, GLTP, PIGZ, PIGV, PLEKHA8P1, PIGT, PIGP, PLEKHA8, GLTPD2, LBP, PIGC, GM2A, PIGK, CD1E, PIGU, PIGN, PIGW, GBA2, CD1D, PIGG,
CPTP, CD1B, PIGS, PIGH, B3GNT5, NPC2, PIGL, PIGX, PIGF, PIGB, CD1C, PIGY, PIGQ, B3GALT5
